abnormal superficial layer of neurectoderm
Xenopus laevis, Xenbase phenotype annotations

Abnormality of superficial layer of neurectoderm.

Identifier: XPO:0107298
Synonyms: abnormality of superficial layer of neurectoderm

Genes whose perturbation gives this phenotype (3):
- c3ar1.L (complement C3a receptor 1 L homeolog): morpholino injection PMID:27165554
- c3.L (complement C3 L homeolog): morpholino injection PMID:27165554; peptide/protein PMID:27165554
- c3.S (complement C3 S homeolog): morpholino injection PMID:27165554
